Organism: Homo sapiens
Source: Enrichr library Rummagene transcription factors
Set type: gene sets mined from supplementary tables of open-access papers
Resource: https://rummagene.com/

Genes (78):
- ABCA13 (ATP binding cassette subfamily A member 13)
- ABCB1 (ATP binding cassette subfamily B member 1)
- ABCC1 (ATP binding cassette subfamily C member 1 (ABCC1 blood group))
- ABCC2 (ATP binding cassette subfamily C member 2)
- ABCG2 (ATP binding cassette subfamily G member 2 (JR blood group))
- ABL2 (ABL proto-oncogene 2, non-receptor tyrosine kinase)
- ACACA (acetyl-CoA carboxylase alpha)
- PLCG2 (phospholipase C gamma 2)
- PLK1 (polo like kinase 1)
- PLXNA1 (plexin A1)
- PLXNB2 (plexin B2)
- PNRC1 (proline rich nuclear receptor coactivator 1)
- POLQ (DNA polymerase theta)
- POM121 (POM121 transmembrane nucleoporin)
- POM121B (POM121 transmembrane nucleoporin B (pseudogene))
- POM121C (POM121 transmembrane nucleoporin C)
- POM121L12 (POM121 transmembrane nucleoporin like 12)
- POU2AF1 (POU class 2 homeobox associating factor 1)
- PPM1D (protein phosphatase, Mg2+/Mn2+ dependent 1D)
- PPP1R17 (protein phosphatase 1 regulatory subunit 17)
- PPP6C (protein phosphatase 6 catalytic subunit)
- PRDM16 (PR/SET domain 16)
- PREX2 (phosphatidylinositol-3,4,5-trisphosphate dependent Rac exchange factor 2)
- PRF1 (perforin 1)
- PRKAA1 (protein kinase AMP-activated catalytic subunit alpha 1)
- PRKCB (protein kinase C beta)
- PRKCI (protein kinase C iota)
- PRKDC (protein kinase, DNA-activated, catalytic subunit)
- PRRX1 (paired related homeobox 1)
- PRX (periaxin)
- PSIP1 (PC4 and SRSF1 interacting protein 1)
- PSMB1 (proteasome 20S subunit beta 1)
- PSMB5 (proteasome 20S subunit beta 5)
- PTGS1 (prostaglandin-endoperoxide synthase 1)
- PTGS2 (prostaglandin-endoperoxide synthase 2)
- PTPN13 (protein tyrosine phosphatase non-receptor type 13)
- PTPN2 (protein tyrosine phosphatase non-receptor type 2)
- PTPRB (protein tyrosine phosphatase receptor type B)
- PTPRK (protein tyrosine phosphatase receptor type K)
- PTPRO (protein tyrosine phosphatase receptor type O)
- PTPRS (protein tyrosine phosphatase receptor type S)
- PTPRT (protein tyrosine phosphatase receptor type T)
- PTPRU (protein tyrosine phosphatase receptor type U)
- RAB35 (RAB35, member RAS oncogene family)
- RAC2 (Rac family small GTPase 2)
- RAD21 (RAD21 cohesin complex component)
- RAD54B (RAD54 homolog B)
- RANBP2 (RAN binding protein 2)
- SOX9 (SRY-box transcription factor 9)
- SPOP (speckle type BTB/POZ protein)
- SRC (SRC proto-oncogene, non-receptor tyrosine kinase)
- STAG2 (STAG2 cohesin complex component)
- STAT3 (signal transducer and activator of transcription 3)
- STK11 (serine/threonine kinase 11)
- SUFU (SUFU negative regulator of hedgehog signaling)
- SYK (spleen associated tyrosine kinase)
- TBX3 (T-box transcription factor 3)
- TCF7L2 (transcription factor 7 like 2)
- TET2 (tet methylcytosine dioxygenase 2)
- TGFBR2 (transforming growth factor beta receptor 2)
- TMEM127 (transmembrane protein 127)
- TMPRSS2 (transmembrane serine protease 2)
- TNFAIP3 (TNF alpha induced protein 3)
- TNFRSF14 (TNF receptor superfamily member 14)
- TOP1 (DNA topoisomerase I)
- TOP2A (DNA topoisomerase II alpha)
- TP53 (tumor protein p53)
- TSC1 (TSC complex subunit 1)
- TSC2 (TSC complex subunit 2)
- TSHR (thyroid stimulating hormone receptor)
- U2AF1 (U2 small nuclear RNA auxiliary factor 1)
- VEGFA (vascular endothelial growth factor A)
- VHL (von Hippel-Lindau tumor suppressor)
- WRN (WRN RecQ like helicase)
- WT1 (WT1 transcription factor)
- XPO1 (exportin 1)
- XRCC4 (X-ray repair cross complementing 4)
- ZMAT3 (zinc finger matrin-type 3)

Set: PMC10067040-CAM4-12-6488-s001.docx-0-SOX2 SOX2
Study: PMC10067040
